PD225915
Homo sapiens, Probes & Drugs

Targets (6):
- ALDH1A1 (aldehyde dehydrogenase 1 family member A1): biochemical pActivity 5.2
- CYP1A2 (cytochrome P450 family 1 subfamily A member 2): biochemical pActivity 5.0
- CYP2C19 (cytochrome P450 family 2 subfamily C member 19): biochemical pActivity 4.45
- CYP2C9 (cytochrome P450 family 2 subfamily C member 9): biochemical pActivity 6.85
- CYP3A4 (cytochrome P450 family 3 subfamily A member 4): biochemical pActivity 4.75
- FTL (ferritin light chain): biochemical pActivity 4.4
